Set: tetrahydrobiopterin
Species: Homo sapiens
Database: Harmonizome dataset GeneRIF Biological Term Annotations
Set type: biological term
Association: gene-biological term associations from literature-supported statements describing functions of genes
Measurement: association by literature curation

Genes (9):
AGMO, CAV1, CRP, GCH1, NOS1, NOS3, PAH, PTS, TFRC
